Relations of Homo sapiens ULBP1 in curated interaction databases, through Pathway Commons

ULBP1 interacts with CEACAM21 (BioGRID) [PMID 33961781]; CPM (IntAct/BioGRID) [PMID 28514442, 33961781]; E2F1 (BIND) [PMID 12808131]; GPC3 (IntAct/BioGRID) [PMID 28514442, 33961781]; HCST (HPRD) [PMID 11239445]; IGLL5 (IntAct/BioGRID) [PMID 28514442, 33961781]; KLRC4 (HPRD) [PMID 11777960]; KLRK1 (IntAct/HPRD) [PMID 11239445, 28559451]; MARCHF4 (BioGRID) [PMID 20870941]; MARCHF9 (BioGRID) [PMID 20870941]; MAX (BIND) [PMID 12808131]; MYC (BIND) [PMID 12808131]; RAET1G (HPRD) [PMID 15240696]; SLC39A5 (IntAct/BioGRID) [PMID 28514442]; TAF1 (BIND) [PMID 12808131]; THEM4 (BioGRID) [PMID 33961781]; TNFSF8 (IntAct/BioGRID) [PMID 28514442, 33961781]; ULBP3 (IntAct/BioGRID) [PMID 28514442, 33961781].
ULBP1 is in a complex with HCST (CORUM) [PMID 11239445]; KLRK1 (CORUM) [PMID 11239445].